Gene set: Pulmonary Venous Endothelial cell - Respiratory System
Species: Homo sapiens
Database: Enrichr library HuBMAP ASCTplusB augmented 2022
Set type: marker genes of a cell type
Resource: https://hubmapconsortium.github.io/ccf-asct-reporter/

Genes (102):
ACKR1 APLNR AQP1 AQP4 ARHGEF15 C1QA C1QB C1QC C7 CA4 CCL14 CCL19 CCL21 CCM2L CD34 CD93 CDH5 CLDN5 CLEC10A CLEC14A COL6A5 COX4I2 CPA3 CRTAC1 CSF2RB
CTSG CYP4B1 CYYR1 DPT ECRG4 ECSCR EGFL6 ERG FAM107A FCN3 FHL5 FMO2 FOLR2 GGTLC1 GIMAP8 GJA4 GJA5 GPIHBP1 HDC IGHA1 IGHA2 IGHD IGHG1 IGHG2 IGHG3
IGHG4 IGHM IGHV3-7 IGKC IGKV4-1 IGLC1 IGLC2 IGLC3 IGLL5 IGLV6-57 JCHAIN KCNA5 KCNK17 LCN6 LILRB2 LPL LTF LY86 LYVE1 MMRN1 MS4A15 MS4A4A PDZRN4 PEBP4 PGC
PLVAP RAMP2 RAMP3 REM1 RNASE6 ROBO4 SCGB3A1 SELE SELP SFRP2 SFTA2 SFTPA1 SFTPA2 SFTPB SFTPC SFTPD SIGLEC1 SMOC2 SPARCL1 STAB1 TDRD10 TIE1 TPSAB1 TPSB2 VSIG4
VWF WDFY4
